kinesin complex (GO:0005871)
Caenorhabditis elegans, WormEnrichr library GO Cellular Component GeneRIF

Set type: genes linked to the term through PubMed papers that mention both

Genes (36):
rsa-1, dhc-1, unc-14, let-92, rho-1, syd-2, rac-2, erm-1, klp-19, gei-17, dnc-1, wve-1, unc-16, apc-2, lin-2, unc-104, unc-33, ndc-80, klc-2, rab-28, unc-116, klp-6, xbx-1, rab-10, paa-1,
klp-7, dma-1, car-1, bicd-1, rsa-2, cyk-4, zen-4, tcc-1, mig-15, ced-10, vab-8
